Organism: Homo sapiens
Source: MSigDB 2026.2.Hs, GO biological process

Members (17):
CD2, CLEC4D, HAVCR2, BATF2, DHRS2, BATF3, PYCARD, TGFBR2, UBD, CAMK4, BATF, HMGB1, SLAMF1, CSF2, DCSTAMP, DOCK2, IL4

Gene list: GOBP_MYELOID_DENDRITIC_CELL_ACTIVATION
myeloid dendritic cell activation
Exact source: GO:0001773
